Organism: Homo sapiens
Source: miEAA, miRPathDB GO Biological process mature

microRNAs (1):
- hsa-miR-34a-3p

microRNA set: immune response to tumor cell
